Organism: Homo sapiens
Source: Harmonizome dataset Pathway Commons Protein-Protein Interactions
Set type: interacting protein
Association: protein-protein associations from low-throughput or high-throughput protein-protein interaction data
Measurement: association by data aggregation

Genes (32):
- RRAGC (Ras related GTP binding C)
- CDC73 (cell division cycle 73)
- CPSF4 (cleavage and polyadenylation specific factor 4)
- LAMTOR3 (late endosomal/lysosomal adaptor, MAPK and MTOR activator 3)
- LAMTOR2 (late endosomal/lysosomal adaptor, MAPK and MTOR activator 2)
- HNF4A (hepatocyte nuclear factor 4 alpha)
- LAMTOR1 (late endosomal/lysosomal adaptor, MAPK and MTOR activator 1)
- IL7R (interleukin 7 receptor)
- ASAP1 (ArfGAP with SH3 domain, ankyrin repeat and PH domain 1)
- CPSF3 (cleavage and polyadenylation specific factor 3)
- MTOR (mechanistic target of rapamycin kinase)
- UBC (ubiquitin C)
- CPSF2 (cleavage and polyadenylation specific factor 2)
- STAU1 (staufen double-stranded RNA binding protein 1)
- LAMTOR4 (late endosomal/lysosomal adaptor, MAPK and MTOR activator 4)
- CSTF2T (cleavage stimulation factor subunit 2 tau variant)
- ATP6V1B2 (ATPase H+ transporting V1 subunit B2)
- MLST8 (MTOR associated protein MLST8)
- AKT1S1 (AKT1 substrate 1)
- DEPTOR (DEP domain containing MTOR interacting protein)
- RRAGD (Ras related GTP binding D)
- TAF1 (TATA-box binding protein associated factor 1)
- NOL8 (nucleolar protein 8)
- RRAGB (Ras related GTP binding B)
- LAMTOR5 (late endosomal/lysosomal adaptor, MAPK and MTOR activator 5)
- MAX (MYC associated transcriptional regulator X)
- PAPOLA (poly(A) polymerase alpha)
- CPSF1 (cleavage and polyadenylation specific factor 1)
- RPTOR (regulatory associated protein of MTOR complex 1)
- CSTF3 (cleavage stimulation factor subunit 3)
- MYC (MYC proto-oncogene, bHLH transcription factor)
- LARS1 (leucyl-tRNA synthetase 1)

Gene list: RRAGA
Ras-related GTP binding A.  (NCBI Entrez Gene Database, 10670)
Link: http://www.ncbi.nlm.nih.gov/gene/10670
